peptidyl-tyrosine autophosphorylation
Homo sapiens, Harmonizome dataset GO Biological Process Annotations 2025

The phosphorylation by a protein of one or more of its own tyrosine amino acid residues, or a tyrosine residue on an identical protein. (Gene Ontology, GO_0038083)

Link: http://amigo.geneontology.org/amigo/term/GO:0038083
Set type: biological process
Association: gene-biological process associations from curated gene annotations
Measurement: association by literature curation

Genes (13):
ABL1, ALK, DDR1, DYRK1A, EGFR, IGF1R, KDR, LCK, LTK, MAPK3, NTRK1, PTK2B, SRMS
